Organism: Candida albicans SC5314
Source: Gene Ontology annotations
Aspect: cellular component
Evidence codes: IBA biological aspect of ancestor

Genes annotated directly (2):
- NAA20: part of, IBA
- NAA25: part of, IBA

GO term: NatB complex
A conserved complex that catalyzes the transfer of an acetyl group to the N-terminal residue of a protein acceptor molecule that has a Met-Glu, Met-Asp, Met-Asn, or Met-Met N-terminus. In Saccharomyces the complex includes Nat3p and Mdm20p.
Identifier: GO:0031416
Synonyms: N-terminal acetyltransferase B complex
Parent terms: is a N-terminal protein acetyltransferase complex
